Dupuytren Contracture
Homo sapiens, Enrichr library PhenGenI Association 2021

Set type: genes mapped to variants associated with a trait
Resource: https://www.ncbi.nlm.nih.gov/gap/phegeni

Genes (20):
- EIF3E (eukaryotic translation initiation factor 3 subunit E)
- ACAN (aggrecan)
- DUSP10 (dual specificity phosphatase 10)
- TIMP2 (TIMP metallopeptidase inhibitor 2)
- MIR4418 (microRNA 4418)
- ZC3H12D (zinc finger CCCH-type containing 12D)
- LINC02817 (long independently transcribed non-coding RNA 2817)
- HSPE1P1 (heat shock protein family E (Hsp10) member 1 pseudogene 1)
- RPS27AP14 (RPS27A pseudogene 14)
- WNT7B (Wnt family member 7B)
- LINC01592 (long independently transcribed non-coding RNA 1592)
- WNT2 (Wnt family member 2)
- ZBTB40 (zinc finger and BTB domain containing 40)
- LINC00899 (long independently transcribed non-coding RNA 899)
- ISG20 (interferon stimulated exonuclease gene 20)
- RNA5SP279 (RNA, 5S ribosomal pseudogene 279)
- SUMO4 (small ubiquitin like modifier 4)
- MAFB (MAF bZIP transcription factor B)
- DUXA (double homeobox A)
- EPDR1 (ependymin related 1)
